Organism: Mus musculus
Source: Mouse Genome Informatics, Mammalian Phenotype annotations of single-gene genotypes

Genes whose perturbation gives this phenotype (1):
- Srr (serine racemase): Srr<tm1(cre/PGR)Himo>/Srr<tm1(cre/PGR)Himo> PMID:19118183; Srr<rgsc1872>/Srr<rgsc1872> PMID:19483194

Further genes annotated to more specific terms (2):
Slc38a4, Slc43a2

Phenotype: decreased serine level
reduction in the amount of serine, 2-amino-3-hydroxypropanoic acid, a non-essential alpha-amino acid that is alanine substituted at position 3 by a hydroxy group
Identifier: MP:0030692
Synonyms: reduced serine level
Parent terms: is a decreased amino acid level; is a abnormal serine level
Child terms with annotated genes: decreased circulating serine level (2)
